# SRPR

Organism: Homo sapiens
Source: miEAA, NPInter precursor

microRNAs (2):
- hsa-mir-30c-1
- hsa-mir-421
